Organism: Mus musculus
Source: Enrichr library TRANSFAC and JASPAR PWMs
Set type: genes with a predicted binding motif of a transcription factor near the promoter
Resource: http://jaspar.genereg.net/html/DOWNLOAD/

Genes (65):
Snord116 Amigo2 Mycn Slc38a3 1700003H04Rik Rn4.5s Pck2 Nags Mir669a-3 Ppp1r9a Trpc3 Gc BC046331 Atp6v0a2 Mob2 Odad1 Slc31a1 Ccl28 Gpx4 Nucks1 Nfyb BC020535 Snrpb Cab39 Crim1
Agap1 Plppr1 Cadm1 Snord116l2 Ppp6r3 Inpp5e 4930526I15Rik Icam2 Ctxnd2 Shmt1 Sybu Prss35 Ctbp2 Gcn1 Nlrc5 Rtn4r Rhpn1 Grb2 Snord116l1 Nadk Lgi4 Ankrd46 B3gnt7 Ube2q1 Vamp7
Mrpl47 Stx1a Gprc5d Slc6a11 Homer3 Trappc3 Jsrp1 Dlg4 Higd1b Ppp1r9b Cdc42 Mucl2 Tmem108 Mrfap1 Irag1

Set: Esrrb (mouse)
